microRNA set: tRNA binding (GO:0000049)
Species: Mus musculus
Database: miEAA, GO Annotations indirect mature

microRNAs (74):
- mmu-miR-10a-5p
- mmu-miR-10b-5p
- mmu-miR-1195
- mmu-miR-1199-5p
- mmu-miR-124-3p
- mmu-miR-136-5p
- mmu-miR-139-5p
- mmu-miR-149-5p
- mmu-miR-17-5p
- mmu-miR-1896
- mmu-miR-1942
- mmu-miR-1953
- mmu-miR-218-5p
- mmu-miR-24-3p
- mmu-miR-26a-5p
- mmu-miR-297a-5p
- mmu-miR-297b-5p
- mmu-miR-297c-5p
- mmu-miR-298-5p
- mmu-miR-299a-3p
- mmu-miR-3079-5p
- mmu-miR-3082-5p
- mmu-miR-3089-5p
- mmu-miR-3090-3p
- mmu-miR-30e-5p
- mmu-miR-3102-3p
- mmu-miR-3106-5p
- mmu-miR-329-3p
- mmu-miR-338-3p
- mmu-miR-339-5p
- mmu-miR-340-5p
- mmu-miR-342-3p
- mmu-miR-343
- mmu-miR-3471
- mmu-miR-3473c
- mmu-miR-34a-5p
- mmu-miR-34b-5p
- mmu-miR-34c-5p
- mmu-miR-362-3p
- mmu-miR-362-5p
- mmu-miR-449a-5p
- mmu-miR-449b
- mmu-miR-449c-5p
- mmu-miR-466b-5p
- mmu-miR-466c-5p
- mmu-miR-466f-3p
- mmu-miR-466h-5p
- mmu-miR-466i-3p
- mmu-miR-466j
- mmu-miR-466m-5p
- mmu-miR-466n-5p
- mmu-miR-466o-5p
- mmu-miR-466q
- mmu-miR-467f
- mmu-miR-511-3p
- mmu-miR-511-5p
- mmu-miR-5135
- mmu-miR-532-5p
- mmu-miR-541-5p
- mmu-miR-546
- mmu-miR-665-3p
- mmu-miR-669c-3p
- mmu-miR-669m-5p
- mmu-miR-6908-3p
- mmu-miR-703
- mmu-miR-706
- mmu-miR-709
- mmu-miR-743b-5p
- mmu-miR-758-3p
- mmu-miR-759
- mmu-miR-7b-5p
- mmu-miR-804
- mmu-miR-876-5p
- mmu-miR-9-5p
